# PMC4624764 F8

Organism: Homo sapiens
Source: Enrichr library PFOCR Pathways 2023
Set type: genes read from a pathway figure of a published paper
Resource: https://pfocr.wikipathways.org/

Genes (18):
- PITX2 (paired like homeodomain 2)
- MYH11 (myosin heavy chain 11)
- ACTA2 (actin alpha 2, smooth muscle)
- MYOCD (myocardin)
- SMAD7 (SMAD family member 7)
- TGFBR1 (transforming growth factor beta receptor 1)
- GATA6 (GATA binding protein 6)
- SMAD3 (SMAD family member 3)
- SMAD5 (SMAD family member 5)
- ACTB (actin beta)
- NOX4 (NADPH oxidase 4)
- BMPR2 (bone morphogenetic protein receptor type 2)
- SMAD4 (SMAD family member 4)
- SMAD2 (SMAD family member 2)
- SRF (serum response factor)
- SP1 (Sp1 transcription factor)
- SMAD1 (SMAD family member 1)
- KLF4 (KLF transcription factor 4)

Study: PMC4624764
